Organism: Arabidopsis thaliana
Source: Gene Ontology annotations
Aspect: biological process
Evidence codes: IMP mutant phenotype

Genes annotated directly (1):
- POD1 (POLLEN DEFECTIVE IN GUIDANCE-like protein): acts upstream of or within, IMP PMID:21954464

Further genes annotated to more specific terms (12):
AT1G19970, AT1G75760, AT2G18240, AT2G21190, AT3G25160, AT4G38790, ATRER1A, ATRER1C1, ERD2, ERD2B, OS9, RER1B

GO term: maintenance of protein localization in endoplasmic reticulum
Any process in which a protein is maintained in the endoplasmic reticulum and prevented from moving elsewhere. These include sequestration within the endoplasmic reticulum, protein stabilization to prevent transport elsewhere and the active retrieval of proteins that escape the endoplasmic reticulum.
Identifier: GO:0035437
Synonyms: maintenance of protein localisation in endoplasmic reticulum; maintenance of protein localization in ER; maintenance of protein location in endoplasmic reticulum; maintenance of protein location in ER; protein-endoplasmic reticulum retention; protein-ER retention
Parent terms: is a maintenance of protein localization in organelle; part of protein localization to endoplasmic reticulum
Child terms with annotated genes: protein retention in ER lumen (12)
